# CHEMBL404366

Organism: Homo sapiens
Source: DSigDB
Evidence: kinase inhibitor profiling, Roche panel

Targets (6):
- CSF1R (colony stimulating factor 1 receptor): Ki 0.316228 nM
- FLT1 (fms related receptor tyrosine kinase 1): Ki 0.794328 nM
- FLT3 (fms related receptor tyrosine kinase 3): Ki 0.158489 nM
- FLT4 (fms related receptor tyrosine kinase 4): Ki 0.199526 nM
- KDR (kinase insert domain receptor): Ki 3.16228 nM
- KIT (KIT proto-oncogene, receptor tyrosine kinase): Ki 0.158489 nM
